# excretory cell (part 2 of 2)

Organism: Caenorhabditis elegans
Source: WormBase anatomy annotations

H-shaped cell associated with the excretory system, largest cell in C. elegans.

Genes expressed here: WBPaper00029055, continued:
- ceh-38 (Homeobox protein ceh-38;One cut domain family member)
- ceh-88 (Homeobox domain-containing protein)
- daf-19 (RFX-like transcription factor daf-19)
- dmd-7 (DM domain-containing protein)
- duxl-1 (Homeobox domain-containing protein)
- let-607 (CREB-H transcription factor homolog let-607)
- mep-1 (MOG interacting and ectopic P-granules protein 1)
- nhr-132 (NR LBD domain-containing protein)
- nhr-133 (Nuclear hormone receptor family member nhr-133)
- nhr-156 (Nuclear Hormone Receptor family)
- nhr-208 (Nuclear Hormone Receptor family)
- nhr-213 (Nuclear Hormone Receptor family;Nuclear hormone receptor family member nhr-213)
- nhr-57 (Nuclear hormone receptor family member nhr-57)
- nhr-58 (Nuclear receptor domain-containing protein)
- nhr-65 (Nuclear hormone receptor family member nhr-65)
- rcat-1 (C2H2-type domain-containing protein)
- spe-21 (Palmitoyltransferase)
- tra-4 (Zinc finger protein tra-4)

Genes expressed here: enriched, WBPaper00037950 (305):
F32G8.3, C29F3.3, shpk-1, dnj-14, F59A7.2, lgc-26, aakb-2, C45B2.8, pqn-83, F46H6.5, sec-3, F48E8.8, C05D11.5, C27B7.9, F57C2.4, acp-7, exc-9, slc-25A26, vab-8, cnc-4, nsph-1.2, fipr-26, T24H10.4, T19E7.6, F20E11.17,
Y87G2A.13, W01C8.1, nhr-53, exc-4, F47E1.2, mak-2, cest-15, lido-8, F13D12.3, T08A9.6, nape-1, sec-6, pitr-3, C26D10.4, K06H7.2, spg-20, F46G11.2, F08G12.5, slc-17.7, ehs-1, wrt-5, F09A5.2, lido-10, B0457.6, pfn-2,
F02E9.7, F44B9.9, F26E4.2, lmd-4, C03B8.3, T28C12.1, nhr-105, abhd-11.2, afmd-2, C06H2.7, C45B2.3, F13D12.8, adm-2, T19D12.3, ZK418.5, F10E9.12, nhr-131, pals-26, T10H9.1, Y55F3AM.9, ubc-19, F59A6.10, eor-2, F47B8.8, snpn-1,
egal-1, trpa-1, K01A2.10, emc-3, C09F12.3, ugt-45, scl-2, Y41G9A.10, lin-37, M176.5, F25H2.4, mlc-4, smu-2, C18F10.7, D2085.7, cepr-104.2, R07G3.8, slc-25A21, F53F4.1, T27F6.7, cnc-11, nas-10, rab-35, T06C12.12, pals-32,
R07E5.11, F32D8.5, scl-5, acl-12, ril-2, ncx-3, W01A11.7, vps-29, fipr-22, F25H5.8, B0252.3, npr-4, C56E10.3, C02B10.3, aakg-1, C27A7.8, klu-1, dhhc-2, T22F3.2, cup-5, F56H11.2, fkb-8, sld-5, phf-31, mutd-1,
C18H9.5, fbxa-12, frpr-18, fbxc-36, nhr-107, C30B5.6, pdcd-2, mfsd-8.4, C49C3.8, W05H9.3, K07A1.3, T05A1.5, C55A1.6, dgk-5, Y57G7A.1, M02B1.3, bath-9, C09F5.1, szy-2, F55G1.15, srh-212, gsr-1, T02C1.2, pef-1, C07A9.12,
best-1, F48G7.4, srab-4, R07E3.7, R01H2.7, F59B10.4, R05D7.7, pals-27, sms-1, max-1, C18D11.6, Y34B4A.4, nas-13, oig-8, glam-1, R10E4.1, H35B03.1, M04C9.3, Y105C5A.14, C36B7.6, E04F6.8, nhr-92, M05B5.3, F43G9.13, F11A5.13,
K08F4.12, klp-3, ttr-38, noca-1, spig-20, Y34B4A.7, lec-4, Y43F8C.7, hsp-43, dnc-2, hir-1, suex-1, sym-4, D1044.1, F09C6.13, zipt-16, K12H6.6, memb-1, F19C7.2, F59F4.3, cest-35.1, exc-13, aakg-2, txbp-3, C03G6.17,
R02E4.3, F48F7.6, F40B5.2, nmy-1, lntl-1, W06D4.3, rab-14, fbxa-2, Y69H2.3, fat-4, tmd-2, ttx-1, Y55F3BR.6, tmbi-4, cest-25, W04B5.1, F26A3.1, F59C12.3, Y41C4A.12, C05D10.4, slc-36.4, D1022.3, pals-3, lec-12, C14A4.12,
ddn-1, pab-2, tyr-6, pitr-4, M03E7.2, F45E1.4, F44F1.4, nex-1, mps-4, frm-8, F25F8.1, ins-7, F53B1.8, Y106G6A.4, tyr-5, trpa-2, C15H9.4, emre-1, F58B4.2, clec-174, T04C12.9, F21H7.3, pitp-1, Y43C5A.3, rap-1,
F53A2.9, cap-2, K08E4.2, num-1, ttc-39B, ZC155.4, nssp-65, rei-2, C07F11.2, rsd-3, ncs-6, cyp-32A1, igeg-2, ipmk-1, F16F9.1, T20G5.9, R08F11.1, rlbp-1, dao-6, nhr-7, T28H11.7, C18D4.4, M110.3, sph-1, K08E4.3,
Y45F10C.6, F35C11.4, sec-5, ins-20, obr-3, T12G3.4, B0554.7, nhr-104, gst-5, ogt-1, otub-2, K09E9.4, plpp-1.1, C25E10.5, T23B3.2, T18D3.9, C35D10.1, pho-6, mop-25.2, F02C12.1, F23F1.6, F48B9.8, K04F10.3, nas-33, uncp-18,
sod-4, lido-11, gpx-2, C04A11.5, C09B7.2

Genes expressed here: enriched, WBPaper00037950; WBPaper00061340 (44):
aakb-1, C17G1.5, C34B2.11, ccdc-47, cest-32, ctns-1, D1046.4, dsbn-1, elo-9, ent-2, F02E9.1, F09E5.11, F17C11.12, F31E8.4, F40F8.1, fbxa-183, flp-10, gss-1, gst-23, gst-28, gtnt-40, H09G03.1, K11D12.8, lin-33, nhr-142,
nhr-146, nhr-153, nssp-41, pho-7, pyk-2, R07A4.4, syx-2, T01H3.5, T02B11.6, T02H6.5, T22F3.10, T22F7.1, tag-120, tat-5, tsct-1, Y110A2AL.4, Y37A1A.3, Y37A1A.4, Y39A3CL.4

Genes expressed here: enriched, WBPaper00037950; WBPaper00061340; WBPaper00065841 (37):
rdy-2, exc-12, kcc-1, T16H12.9, F44A2.5, K03H6.1, best-4, pdxk-1, Y51B9A.6, mrp-7, F44E7.7, Y26E6A.3, C27A7.3, F32H5.4, C05D12.1, inx-5, F27C8.2, C39E9.7, mfsd-8.5, T19D7.7, R12C12.9, exc-14, mca-2, F36F2.7, moc-5,
K09C8.8, glt-7, F58G11.4, best-18, glct-6, best-24, gda-1, C51E3.6, T24A6.20, F46C8.1, exc-1, acp-1

Genes expressed here: enriched, WBPaper00037950; WBPaper00065841 (41):
B0507.8, B0507.9, best-16, C50A2.3, dlhd-1, exc-15, F11A5.9, F41E7.2, glt-5, H01G02.1, H06H21.8, H23N18.6, hmit-1.3, K02B7.3, K10D3.6, K11D9.3, mrp-8, mxt-1, nac-2, nas-8, pals-33, pmp-2, suex-2, svct-1, T08B1.4,
T19D12.10, T19D12.9, T22F3.7, T22F3.8, T28C12.2, ugt-36, ugt-41, W01B6.3, Y39B6A.27, Y39B6A.29, Y39D8A.1, Y39H10B.2, Y73B6BL.31, zipt-2.1, ZK6.6, ZK688.10

Genes expressed here: enriched, WBPaper00037950; WBPaper00061651; WBPaper00065841 (6):
- F19F10.3 (DUF4440 domain-containing protein)
- gst-13 (glutathione transferase)
- hmit-1.2 (Proton myo-inositol cotransporter hmit-1.2)
- lips-16 (pseudo)
- spex-2 (uncharacterized protein)
- Y105C5B.5 (DUF4440 domain-containing protein)

Genes expressed here: enriched, WBPaper00061340 (133):
- rpl-6 (Large ribosomal subunit protein eL6)
- fbxa-27 (DUF38 domain-containing protein)
- Y45F10A.7 (DEP domain-containing protein;DUF547 domain-containing protein)
- ttm-2 (Protein ttm-2)
- cutl-3 (ZP domain-containing protein)
- clec-53 (C-type lectin domain-containing protein)
- rps-4 (Small ribosomal subunit protein eS4)
- ttr-43 (Transthyretin-like family protein)
- rps-20 (Small ribosomal subunit protein uS10)
- C06C3.9 (pseudo)
- nssp-35 (Activin_recp domain-containing protein)
- plc-1 (1-phosphatidylinositol 4,5-bisphosphate phosphodiesterase epsilon-1;Phosphoinositide phospholipase C)
- Y54F10AM.6 (uncharacterized protein)
- rps-8 (Small ribosomal subunit protein eS8)
- Y23H5B.3 (T20D4.11-like domain-containing protein)
- K05C4.2 (Protein jagunal homolog)
- F27C8.3 (T2SSG domain-containing protein)
- best-23 (Bestrophin homolog)
- tct-1 (Translationally-controlled tumor protein homolog)
- T28C6.11 (uncharacterized protein)
- mct-6 (Major facilitator superfamily (MFS) profile domain-containing protein)
- rack-1 (Small ribosomal subunit protein RACK1)
- rps-9 (Small ribosomal subunit protein uS4)
- rps-14 (Small ribosomal subunit protein uS11)
- F13H10.6 (Cysteine-rich transmembrane CYSTM domain-containing protein)
- rps-10 (Plectin/eS10 N-terminal domain-containing protein)
- srab-26 (G_PROTEIN_RECEP_F1_2 domain-containing protein)
- mig-1 (Frizzled-4)
- srg-10 (Serpentine receptor class gamma-10)
- rps-5 (Small ribosomal subunit protein uS7)
- rps-27A (Ubiquitin-like protein 1)
- rpl-4 (Large ribosomal subunit protein uL4)
- rpl-18A (Large ribosomal subunit protein eL20)
- dbd-11 (DB domain-containing protein)
- ZC449.5 (Proteoglycan 4)
- C30F12.5 (AbLIM_anchor domain-containing protein)
- rps-2 (Small ribosomal subunit protein uS5)
- T25B9.12 (Ovule protein)
- cest-33 (Esterase cest-33)
- rps-7 (Small ribosomal subunit protein eS7)
- dve-1 (Homeobox protein dve-1)
- lgc-4 (Ligand-gated ion channel 4)
- dbd-6 (DB domain-containing protein)
- bus-10 (uncharacterized protein)
- sdz-6 (SKN-1 Dependent Zygotic transcript)
- mfsd-10 (Major facilitator superfamily (MFS) profile domain-containing protein)
- F59E11.2 (DeHydrogenases, Short chain)
- C45G7.13 (Ankyrin repeat protein)
- R13A1.1 (uncharacterized protein)
- T07C4.3 (ANK_REP_REGION domain-containing protein)
- oct-2 (Major facilitator superfamily (MFS) profile domain-containing protein)
- srsx-15 (G-protein coupled receptors family 1 profile domain-containing protein)
- rps-12 (Small ribosomal subunit protein eS12)
- Y106G6D.8 (Activin_recp domain-containing protein)
- nas-3 (Zinc metalloproteinase nas-3)
- zipt-2.2 (Zinc transporter ZIP3)
- nab-1 (Neurabin-1)
- droe-4 (dietary restriction over expressed)
- Y77E11A.8 (PAN-3 domain-containing protein)
- cpg-9 (Chondroitin proteoglycan 9)
- C06C3.12 (FBD domain-containing protein)
- F10E9.1 (uncharacterized protein)
- T25G12.3 (Salivary glue protein Sgs-3-like)
- rpl-11.2 (Large ribosomal subunit protein uL5B)
- daf-6 (SSD domain-containing protein)
- ZK563.2 (Sodium-dependent phosphate transport protein 2B)
- nap-1 (Nucleosome assembly protein 1-like 1)
- cfim-2 (Cleavage and polyadenylation specificity factor subunit 6;RRM domain-containing protein)
- pbs-5 (Proteasome subunit pbs-5)
- F40A3.1 (Conserved secreted protein)
- F54D12.10 (PAN-3 domain-containing protein)
- K07C11.7 (Calcineurin-like phosphoesterase domain-containing protein;UPF0046 protein K07C11.7)
- rps-11 (Small ribosomal subunit protein uS17)
- nspg-4 (DUF19 domain-containing protein)
- K11E4.1 (Fungal lipase-type domain-containing protein)
- mcp-1 (GDP-D-glucose phosphorylase 1)
- rpl-17 (Large ribosomal subunit protein uL22)
- rpl-10a (Large ribosomal subunit protein uL1)
- D2092.8 (Translation initiation factor IF-2)
- bbln-1 (Bublin coiled-coil protein)
- F14D7.6 (MFS domain-containing protein;Major facilitator superfamily (MFS) profile domain-containing protein)
- nra-2 (Nicalin)
- K09C4.1 (MFS domain-containing protein;Major facilitator superfamily (MFS) profile domain-containing protein)
- rtkn-1 (PH domain-containing protein)
- T07F12.1 (Steroid-phosphate phosphatase)
- T24C2.5 (uncharacterized protein)
- cyp-33A1 (CYtochrome P450 family)
- rpl-23A.2 (Large ribosomal subunit protein uL23B)
- ubq-2 (Ubiquitin)
- F46C3.6 (uncharacterized protein)
- tab-1 (Homeobox domain-containing protein)
- npr-6 (G-protein coupled receptors family 1 profile domain-containing protein)
- ptr-11 (SSD domain-containing protein)
- mxl-3 (Protein mxl-3)
- frm-1 (Moesin/ezrin/radixin homolog 1)
- sra-27 (Serpentine receptor class alpha-27)
- wdr-62 (Cep57 centrosome microtubule-binding domain-containing protein;Protein kinase domain-containing protein;WD Repeat protein;WD_REPEATS_REGION domain-containing protein)
- Y48G1BR.1 (SEA domain-containing protein)
- R06C1.4 (RRM domain-containing protein)
- rplp-0 (Large ribosomal subunit protein uL10)
- lgc-49 (Ligand-Gated ion Channel)
- rpl-3 (Large ribosomal subunit protein uL3)
- vab-10 (Calponin-homology (CH) domain-containing protein;GAR domain-containing protein;Microtubule-actin cross-linking factor 1;Nesprin-1;Spectrin beta chain)
- lgc-43 (Neurotransmitter-gated ion-channel ligand-binding domain-containing protein)
- bigr-1 (HAD family phosphatase)
- lfe-2 (Inositol-trisphosphate 3-kinase homolog)
- rpl-27A (Large ribosomal subunit protein uL15)
- Y56A3A.6 (WH2 domain-containing protein)
- zfh-2 (Zinc Finger and Homeobox;Zinc finger homeobox protein 4;Zinc finger protein)
- F38B2.4 (Adenylate kinase isoenzyme 1)
- C44B7.7 (gamma-glutamylcyclotransferase)
- rpl-22 (Large ribosomal subunit protein eL22)
- R04B3.3 (MAM domain-containing protein)
- dyf-4 (Protein dyf-4)
- rps-3A (Small ribosomal subunit protein eS1)
- ZK813.1 (FIP (Fungus-Induced Protein) Related)
- lin-3 (EGF-like domain-containing protein;Protein lin-3)
- F54D12.9 (DUF281 domain-containing protein)
- F14F9.5 (uncharacterized protein)
- C50B8.6 (uncharacterized protein)
- F12E12.12 (pseudo)
- F18A11.5 (BTB domain-containing protein)
- fln-2 (Calponin-homology (CH) domain-containing protein;Filamin-A;ZM domain-containing protein)
- rplp-1 (Large ribosomal subunit protein P1)
- nssp-25 (uncharacterized protein)
- cutl-16 (ZP domain-containing protein)
- rpl-15 (Large ribosomal subunit protein eL15)
- eva-1 (Protein eva-1;SUEL-type lectin domain-containing protein)
- fbxa-5 (F-box domain-containing protein)
- ceh-84 (Homeobox domain-containing protein)
- nhr-287 (pseudo)
- F18C5.5 (Vegetative cell wall protein gp1-like)
- nssp-24 (Neuropeptide-Like Protein)

Genes expressed here: enriched, WBPaper00061340; WBPaper00065841 (6):
- ZK1240.3 (RING-type domain-containing protein)
- hda-5 (Histone deacetylase domain-containing protein)
- his-38 (Histone H4)
- T19A6.4 (Transmembrane protein 144)
- sra-33 (Serpentine receptor class alpha-33)
- Y25C1A.2 (Metalloproteinase inhibitor 2)

Genes expressed here: enriched, WBPaper00061651 (9):
- atp-6
- ctc-1
- ctc-2
- ctc-3
- eef-1A.1 (Elongation factor 1-alpha)
- F23D12.11 (GLOBIN domain-containing protein)
- ND6 (NADH dehydrogenase subunit 6)
- rpl-8 (Large ribosomal subunit protein uL2)
- rrn-3.1 (26S ribosomal RNA)

Genes expressed here: enriched, WBPaper00065841 (47):
- R02F2.8 (Amino acid transporter transmembrane domain-containing protein)
- Y46G5A.20 (Nuclear receptor domain-containing protein)
- K06A4.10 (Pacifastin domain-containing protein)
- R09H10.1 (Methyltransferase FkbM domain-containing protein)
- Y39B6A.30 (Protein-tyrosine-phosphatase)
- T04F3.1 (Aminotransferase class I/classII large domain-containing protein)
- gcp-2.3 (pseudo)
- C47E12.9 (uncharacterized protein)
- twk-34 (Potassium channel domain-containing protein)
- F32D8.7 (BPTI/Kunitz inhibitor domain-containing protein)
- C18E9.9 (MARVEL domain-containing protein)
- F11C7.7 (Venom protein)
- linc-69 (ncRNA)
- Y11D7A.3 (UNC93-like protein MFSD11)
- pho-4 (intestinal acid PHOsphatase)
- F13H6.4 (pseudo)
- Y2H9A.6 (uncharacterized protein)
- spex-3 (Toxin)
- C35A11.4 (Major facilitator superfamily (MFS) profile domain-containing protein)
- Y15E3A.4 (Major facilitator superfamily (MFS) profile domain-containing protein)
- K01A6.4 (Glycine Rich Secreted Protein)
- tba-6 (Tubulin alpha chain)
- irg-8 (CUB_2 domain-containing protein)
- T11F9.22 (Neuropeptide-Like Protein)
- C18D4.12 (uncharacterized protein)
- his-40 (Histone H3)
- T16G1.7 (CHK kinase-like domain-containing protein)
- alh-5 (Aldehyde dehydrogenase)
- Y52E8A.6 (UNC93-like protein MFSD11)
- C41D11.10 (uncharacterized protein)
- C49C3.10 (Protein kinase domain-containing protein)
- haao-1 (3-hydroxyanthranilate 3,4-dioxygenase)
- W03G1.8 (ncRNA)
- hprt-1 (Hypoxanthine phosphoribosyltransferase)
- Y87G2A.16 (Carbohydrate sulfotransferase)
- eol-1 (Decapping nuclease)
- AC3.5 (Aminopeptidase;Aminopeptidase-like protein AC3.5)
- F41D3.9 (DUF1647 domain-containing protein)
- mfsc-1 (Major facilitator superfamily (MFS) profile domain-containing protein)
- ZK795.6 (pseudo)
- R01E6.5 (Histidine-rich glycoprotein-like)
- B0454.6 (Cationic amino acid transporter C-terminal domain-containing protein)
- ent-7 (Equilibrative Nucleoside Transporter (ENT) Family)
- H12I13.6 (uncharacterized protein)
- vsra-1 (Piwi domain-containing protein)
- dct-11 (DAF-16/FOXO Controlled, germline Tumor affecting)
- C49G7.14 (pseudo)

Further genes annotated to more specific terms (38):
akt-1 akt-2 crb-3 crml-1 dex-1 drr-2 egl-26 fahd-1 gcy-20 hgrs-1 hsp-16.21 ife-2 lam-3 lim-8 lim-9 mdt-28 mir-241 mir-34 paqr-1 phb-1 phb-2 rfip-1 sca-1 sec-10 sec-15
sec-8 sek-1 sid-3 smp-1 snap-29 sphk-1 spon-1 strd-1 unc-2 unc-23 unc-5 unc-80 wts-1

Identifier: WBbt:0005812
Parent terms: is a Cell; part of excretory system
Child terms with annotated genes: excretory canal (281)
